Relations of Homo sapiens MATCAP1 in curated interaction databases, through Pathway Commons

MATCAP1 interacts with HNRNPL (BioGRID) [PMID 28611215]; PRKN (BioGRID) [PMID 35256949]; ZBTB8B (IntAct/BioGRID) [PMID 32296183].